# transforming growth factor beta receptor activity (GO:0005024)

Organism: Homo sapiens
Source: miEAA, GO Annotations indirect mature

microRNAs (287):
hsa-miR-1237-5p, hsa-miR-4772-3p, hsa-miR-6777-5p, hsa-miR-296-5p, hsa-miR-27b-3p, hsa-miR-193b-3p, hsa-miR-7162-3p, hsa-miR-379-5p, hsa-miR-6856-5p, hsa-miR-8083, hsa-miR-142-3p, hsa-miR-6887-3p, hsa-miR-4646-5p, hsa-miR-548am-3p, hsa-miR-3666, hsa-miR-8063, hsa-miR-1283, hsa-miR-6125, hsa-miR-939-3p, hsa-miR-548ah-5p, hsa-miR-330-3p, hsa-miR-4796-3p, hsa-miR-128-2-5p, hsa-miR-548aj-3p, hsa-miR-523-3p,
hsa-miR-15a-5p, hsa-miR-449b-5p, hsa-miR-548x-3p, hsa-miR-7160-5p, hsa-miR-20a-5p, hsa-miR-6773-5p, hsa-miR-548j-3p, hsa-miR-382-3p, hsa-miR-202-3p, hsa-miR-6832-5p, hsa-miR-6715a-3p, hsa-miR-942-5p, hsa-miR-6817-3p, hsa-miR-548ah-3p, hsa-miR-204-5p, hsa-miR-196a-5p, hsa-miR-181a-5p, hsa-miR-424-5p, hsa-miR-7161-5p, hsa-miR-6758-3p, hsa-miR-153-3p, hsa-miR-449a, hsa-miR-16-5p, hsa-miR-4749-5p, hsa-miR-4514,
hsa-miR-100-3p, hsa-miR-4781-5p, hsa-miR-3690, hsa-miR-6881-3p, hsa-miR-7110-3p, hsa-miR-302c-3p, hsa-miR-519d-3p, hsa-miR-92a-3p, hsa-miR-3529-5p, hsa-miR-541-5p, hsa-miR-519b-3p, hsa-miR-32-5p, hsa-miR-6756-3p, hsa-miR-6826-3p, hsa-miR-4753-3p, hsa-miR-6867-5p, hsa-miR-101-3p, hsa-miR-3681-3p, hsa-miR-550b-3p, hsa-miR-15a-3p, hsa-miR-7-5p, hsa-miR-4310, hsa-miR-1276, hsa-miR-26b-5p, hsa-miR-4693-5p,
hsa-miR-9-5p, hsa-miR-93-5p, hsa-miR-6770-5p, hsa-miR-6831-5p, hsa-miR-4690-5p, hsa-miR-6765-5p, hsa-miR-670-3p, hsa-miR-4692, hsa-miR-215-5p, hsa-miR-19a-3p, hsa-miR-1343-3p, hsa-miR-610, hsa-miR-335-5p, hsa-miR-302b-5p, hsa-miR-5590-3p, hsa-miR-4488, hsa-miR-204-3p, hsa-miR-3615, hsa-miR-135b-5p, hsa-miR-490-3p, hsa-miR-5688, hsa-miR-6848-5p, hsa-miR-6889-5p, hsa-miR-548ae-3p, hsa-miR-4706,
hsa-miR-21-5p, hsa-miR-1185-1-3p, hsa-miR-34c-5p, hsa-miR-6890-3p, hsa-miR-4505, hsa-miR-302b-3p, hsa-miR-4697-5p, hsa-miR-181c-5p, hsa-miR-106b-5p, hsa-miR-140-5p, hsa-let-7a-5p, hsa-miR-3065-5p, hsa-miR-6733-5p, hsa-miR-15b-5p, hsa-miR-130a-3p, hsa-miR-6852-5p, hsa-miR-6769b-3p, hsa-miR-125b-1-3p, hsa-miR-181d-5p, hsa-miR-1827, hsa-miR-606, hsa-miR-515-5p, hsa-miR-519e-5p, hsa-miR-3937, hsa-miR-6795-3p,
hsa-miR-4295, hsa-miR-373-3p, hsa-miR-3609, hsa-miR-892c-3p, hsa-miR-4533, hsa-miR-103a-2-5p, hsa-miR-1200, hsa-miR-4645-5p, hsa-miR-98-5p, hsa-miR-1238-3p, hsa-let-7b-5p, hsa-miR-6800-3p, hsa-miR-216a-5p, hsa-miR-6736-3p, hsa-miR-3927-3p, hsa-miR-940, hsa-miR-548c-3p, hsa-miR-34a-5p, hsa-miR-4316, hsa-miR-497-5p, hsa-miR-33a-3p, hsa-miR-4751, hsa-let-7f-2-3p, hsa-miR-6758-5p, hsa-miR-301a-3p,
hsa-miR-301b-3p, hsa-miR-6780a-3p, hsa-miR-409-3p, hsa-miR-1253, hsa-miR-595, hsa-miR-23b-5p, hsa-miR-526b-3p, hsa-miR-490-5p, hsa-miR-4676-3p, hsa-miR-302d-3p, hsa-miR-369-5p, hsa-miR-4324, hsa-miR-1224-5p, hsa-miR-574-5p, hsa-miR-186-5p, hsa-miR-100-5p, hsa-miR-505-3p, hsa-miR-92b-3p, hsa-miR-6742-3p, hsa-miR-2682-5p, hsa-miR-1304-5p, hsa-miR-34b-5p, hsa-miR-4673, hsa-miR-93-3p, hsa-miR-3200-5p,
hsa-miR-454-3p, hsa-miR-590-5p, hsa-miR-7849-3p, hsa-miR-4768-5p, hsa-miR-452-5p, hsa-miR-144-3p, hsa-miR-4458, hsa-miR-1972, hsa-miR-4438, hsa-miR-6777-3p, hsa-miR-4643, hsa-miR-6873-3p, hsa-miR-181b-5p, hsa-miR-4732-5p, hsa-miR-495-3p, hsa-miR-27a-3p, hsa-miR-129-5p, hsa-miR-513a-5p, hsa-miR-6511a-5p, hsa-miR-130b-5p, hsa-miR-6833-3p, hsa-let-7g-5p, hsa-miR-147a, hsa-let-7d-5p, hsa-miR-5088-3p,
hsa-miR-488-3p, hsa-miR-4480, hsa-miR-505-5p, hsa-miR-1910-3p, hsa-miR-1185-2-3p, hsa-miR-135a-5p, hsa-miR-3978, hsa-miR-655-3p, hsa-miR-142-5p, hsa-miR-519a-3p, hsa-miR-3183, hsa-miR-4716-5p, hsa-miR-198, hsa-miR-3153, hsa-miR-199a-5p, hsa-miR-637, hsa-miR-5004-5p, hsa-miR-6808-5p, hsa-miR-4668-5p, hsa-miR-3621, hsa-miR-6893-5p, hsa-miR-548u, hsa-miR-4500, hsa-miR-3156-5p, hsa-miR-6783-3p,
hsa-miR-372-3p, hsa-miR-582-5p, hsa-miR-6888-3p, hsa-miR-544b, hsa-miR-136-3p, hsa-miR-4723-3p, hsa-miR-4684-5p, hsa-miR-218-5p, hsa-miR-4731-5p, hsa-miR-196b-5p, hsa-miR-466, hsa-miR-520a-3p, hsa-let-7i-5p, hsa-miR-7157-5p, hsa-miR-302d-5p, hsa-miR-7159-5p, hsa-miR-106a-5p, hsa-miR-4753-5p, hsa-miR-6877-5p, hsa-miR-551b-5p, hsa-miR-6806-5p, hsa-miR-4649-3p, hsa-miR-376c-3p, hsa-miR-6838-5p, hsa-miR-202-5p,
hsa-miR-130b-3p, hsa-miR-4789-3p, hsa-miR-17-5p, hsa-miR-128-1-5p, hsa-miR-7111-3p, hsa-miR-1304-3p, hsa-miR-107, hsa-miR-570-3p, hsa-miR-219b-5p, hsa-miR-128-3p, hsa-miR-5787, hsa-miR-195-5p, hsa-let-7f-5p, hsa-miR-20b-5p, hsa-miR-216a-3p, hsa-miR-6739-5p, hsa-miR-3127-3p, hsa-miR-18a-5p, hsa-miR-6846-5p, hsa-let-7e-5p, hsa-miR-630, hsa-miR-6825-5p, hsa-miR-548aq-3p, hsa-miR-103a-3p, hsa-miR-449c-5p,
hsa-miR-145-5p, hsa-miR-192-5p, hsa-miR-6724-5p, hsa-miR-7151-3p, hsa-miR-6818-5p, hsa-miR-6787-3p, hsa-miR-211-5p, hsa-miR-519c-3p, hsa-let-7c-5p, hsa-miR-370-3p, hsa-miR-19b-3p, hsa-miR-4638-3p
